# oxygen homeostasis pathway

Organism: Homo sapiens
Source: Rat Genome Database Pathway Ontology annotations
Evidence codes: ISS sequence or structural similarity

The pathways involved in responding to changes in and maintenance of adequate oxygen levels.

Genes annotated directly (1):
- SERPINE1 (serpin family E member 1): ISS PMID:12669121

Further genes annotated to more specific terms (91):
ABCB1 ABCG2 ADM ADORA2A AKT1 ALDOA APEX1 ARNT ARNT2 BHLHE40 BHLHE41 BNIP3 CA9 CITED2 COPS5 CP CREB1 CREBBP CUL2 CXCL12 CXCR4 EDN1 EFNA1 EGLN1 EGLN2
EGLN3 EIF3E ELK1 ELOB ELOC ENG ENO1 EP300 EPAS1 EPO ETS1 FECH FLT1 FOS FURIN FXN GATA2 GCK HDAC7 HIF1A HIF1AN HIF3A HK1 HK2 HMOX1
HNF4A ID2 IGFBP1 ITGB2 JUN KDR LDHA LEP MCL1 MMP14 NCOA1 NCOA2 NDRG1 NOS2 NPM1 NT5E OS9 PFKFB3 PFKL PGK1 PGM1 PKM PLIN2 POU5F1 RACK1
RBX1 SAT1 SAT2 SIRT1 SLC11A2 SLC2A1 SMAD3 SMAD4 SP1 TERT TF TFF3 TFRC TWIST1 VEGFA VHL

Identifier: PW:0000356
Parent terms: is a inorganic chemical homeostasis pathway
Child terms with annotated genes: hypoxia inducible factor pathway (92); altered oxygen homeostasis pathway (1)
